combined oxidative phosphorylation deficiency 45
Mus musculus, Alliance of Genome Resources disease annotations

A combined oxidative phosphorylation deficiency that has material basis in homozygous or compound heterozygous mutation in the MRPL12 gene on chromosome 17q25.3.

Identifier: DOID:0112113
Synonyms: COXPD45; MRPL12-RELATED CONDITION
Parent terms: is a autosomal recessive disease; is a combined oxidative phosphorylation deficiency
Evidence codes: IEA electronic annotation

Associated genes (1):
- Mrpl12 (mitochondrial ribosomal protein L12): implicated via orthology, IEA based on MRPL12 (Hsa)
